regulation of modification of postsynaptic actin cytoskeleton (GO:1905274)
Rattus norvegicus, miEAA, GO Annotations indirect mature

microRNAs (3):
rno-miR-133a-5p, rno-miR-21-5p, rno-miR-141-3p
